Organism: Homo sapiens
Source: Probes & Drugs

Targets (5):
- ALDH1A1 (aldehyde dehydrogenase 1 family member A1): biochemical pActivity 4.4
- FBXO3 (F-box protein 3): biochemical pActivity 4.5
- KDM4E (lysine demethylase 4E): biochemical pActivity 4.45
- LMNA (lamin A/C): biochemical pActivity 4.45
- MAPT (microtubule associated protein tau): biochemical pActivity 4.55

Compound: WAY-625722
